Organism: Homo sapiens
Source: miEAA, NPInter mature

microRNAs (41):
hsa-miR-1-3p, hsa-miR-1249-3p, hsa-miR-16-1-3p, hsa-miR-200c-3p, hsa-miR-206, hsa-miR-20b-3p, hsa-miR-212-5p, hsa-miR-216a-3p, hsa-miR-22-3p, hsa-miR-23a-3p, hsa-miR-23b-3p, hsa-miR-26a-1-3p, hsa-miR-26a-2-3p, hsa-miR-27b-3p, hsa-miR-297, hsa-miR-3149, hsa-miR-326, hsa-miR-330-3p, hsa-miR-335-3p, hsa-miR-362-5p, hsa-miR-370-3p, hsa-miR-376a-3p, hsa-miR-376a-5p, hsa-miR-376b-3p, hsa-miR-4272,
hsa-miR-4284, hsa-miR-4288, hsa-miR-432-3p, hsa-miR-466, hsa-miR-490-3p, hsa-miR-532-3p, hsa-miR-548o-3p, hsa-miR-548u, hsa-miR-567, hsa-miR-578, hsa-miR-607, hsa-miR-613, hsa-miR-619-3p, hsa-miR-670-5p, hsa-miR-6893-3p, hsa-miR-744-3p

microRNA set: MFSD8
